Mad homology domain transcription factors (MHTF)
Drosophila melanogaster, FlyBase gene groups

Identifier: FBgg0000770
Parent terms: subgroup of Transcription factors (TFS)

Members (4):
Mad, Med, Smox, NfI
